GO term: negative regulation of cardiac muscle cell differentiation
Species: Rattus norvegicus
Database: Gene Ontology annotations
Description: Any process that stops, prevents or reduces the frequency, rate or extent of cardiac muscle cell differentiation.
Identifier: GO:2000726
Synonyms: negative regulation of cardiomyocyte differentiation
Parent terms: is a negative regulation of striated muscle cell differentiation; is a negative regulation of cardiocyte differentiation; is a regulation of cardiac muscle cell differentiation
Regulates: negatively regulates cardiac muscle cell differentiation
Child terms with annotated genes: negative regulation of cardiac myofibril assembly (1)
Aspect: biological process
Evidence codes: IDA direct assay; IEA electronic annotation; ISO sequence orthology

Genes annotated directly (4):
- Ccnd2 (cyclin D2): involved in, IDA PMID:27302109
- Frs2 (fibroblast growth factor receptor substrate 2): involved in, IEA; ISO
- Fzd7 (frizzled class receptor 7): involved in, IEA; ISO
- Hdac3 (histone deacetylase 3): acts upstream of or within, ISO

Genes annotated directly: involved in, ISO (4):
Bmp2 Dkk1 Dll1 Sox6

Further genes annotated to more specific terms (1):
- Smad4 (SMAD family member 4)
